Set: skeletal muscle tissue regeneration
Species: Homo sapiens
Database: Harmonizome dataset GO Biological Process Annotations 2023
Description: The regrowth of skeletal muscle tissue to repair injured or damaged muscle fibers in the postnatal stage. (Gene Ontology, GO_0043403)
Link: http://amigo.geneontology.org/amigo/term/GO_0043403
Set type: biological process
Association: gene-biological process associations from curated gene annotations
Measurement: association by literature curation

Genes (10):
CFLAR, TMEM182, HDGFL2, PPP3CA, LOC101929726, MSTN, EYS, ANXA1, LARGE1, AKIRIN1
